Organism: Homo sapiens
Source: Enrichr library ProteomicsDB 2020
Set type: proteins with high abundance in a cell line or tissue by mass spectrometry
Resource: https://www.proteomicsdb.org/

Genes (411):
ACO2, ACOT9, ACP2, ACTBL2, ADAT1, ADPGK, AGTRAP, AHDC1, ALCAM, ALDH18A1, ALDH1L1, ALDH1L2, ANXA2, ANXA6, APMAP, APOB, ARHGAP39, ARHGEF18, ARL6IP1, ASAH1, ASPDH, ASPH, ATL3, ATP10D, ATP12A,
ATP1A1, ATP1B1, ATP5IF1, AXL, B3GALT6, B3GLCT, B4GALT4, B4GALT5, B4GALT7, BARD1, BASP1, BCOR, BNIP3L, BPNT2, BSG, C5orf15, C9orf43, CADM1, CALD1, CALR, CALU, CANX, CARS2, CASZ1, CBFA2T2,
CCDC47, CCPG1, CD109, CD151, CD276, CD44, CD63, CD68, CENPQ, CERCAM, CHPF, CHST14, CKAP4, CLPTM1, CLSTN1, CNTNAP1, CNTRL, COL12A1, COL1A1, COL1A2, COL4A1, COL5A1, COL5A2, COL6A1, COL6A2,
COL6A3, COL7A1, COLGALT1, COPZ2, CPAP, CPQ, CRELD1, CRTAP, CS, CSPG4, CSPP1, CTHRC1, CTSA, CTSD, CTSZ, CYB5R1, CYB5R3, DARS2, DDOST, DECR1, DHCR24, DHCR7, DNAJB11, DNAJC16, DNAJC3,
DTX3L, EARS2, ECH1, ECM1, EDEM3, EDIL3, ELOVL1, ELOVL5, EMC1, EMC2, EMC9, ENG, ENPP1, EPC1, EPDR1, EPHX1, ERGIC1, ERO1A, ERP44, ESYT1, ETFA, EVI5, FAAH2, FAAP100, FADS2,
FAM3A, FANCG, FAP, FAR1, FBN1, FBXO11, FCER1G, FDFT1, FHIP1A, FKBP10, FKBP14, FKBP7, FKBP9, FLNA, FMN1, FN1, FNDC3B, FOXK1, FSTL1, FYCO1, GALNT10, GALNT2, GALNT5, GANAB, GGH,
GGT7, GLB1, GLG1, GLS, GLT8D1, GNA11, GNAI2, GNAS, GNB1, GNB4, GNS, GOLGB1, GOLIM4, GOLT1B, GPC4, GPC6, GPNMB, GPR180, GPX7, GPX8, GTF2IRD1, H6PD, HAUS5, HDLBP, HERC1,
HEXA, HIP1, HMGCL, HSD17B4, HSP90B1, HSPA13, HSPA9, HYOU1, IGF2R, IGFBP7, IKBIP, ISG15, ITGA1, ITGA3, ITGA5, ITGAV, ITGB1, ITGB5, ITGB8, KDELR2, KDELR3, KDM6A, KIRREL1, KRT1, LAMB1,
LAMB2, LAMC1, LAMP1, LAMP2, LARP6, LATS1, LMAN1, LMAN2, LMAN2L, LMF2, LMTK2, LONP1, LOX, LOXL2, LRP1, LRPAP1, LRRC59, LRRK1, LSS, LUM, LYST, MAN1B1, MAN2A1, MANSC1, MCAM,
MGAT1, MICAL2, MME, MMP14, MOGS, MPDU1, MPZL1, MRC2, MSMO1, MSN, MSRB3, MX1, MYOF, NAGLU, NAPA, NARF, NAT14, NCLN, NCSTN, NDEL1, NEU1, NHLRC3, NOMO2, NPC1, NRP1,
NRP2, NSDHL, NUCB1, NUCB2, OAS3, OPA1, ORAI1, OSBPL5, P3H1, P3H2, P3H3, P3H4, P4HA1, P4HA2, P4HB, PARP9, PBXIP1, PCOLCE, PCYOX1, PDIA3, PDIA4, PDIA5, PDIA6, PGRMC1, PHF12,
PHF21A, PHLPP1, PIGT, PLA2G15, PLBD2, PLOD1, PLOD2, PLOD3, PLP2, PLSCR1, PLXNA1, PLXNA2, PLXNB2, PLXND1, POFUT1, POFUT2, POLE, POLI, POMK, PON2, PPIB, PPIC, PPP1CB, PPT1, PRDX4,
PRKCSH, PRKDC, PTGFRN, PTK7, PTPRG, PVR, PXDN, PXMP4, PYCR1, QPCTL, QSOX2, RAB29, RAB2A, RCN1, RCN3, RDH14, RER1, REST, RGL2, RPN1, RPN2, RRBP1, RTN4, SARAF, SCAP,
SCARB2, SDC2, SDF4, SEC23A, SEC61A1, SEC62, SELENOM, SEMA4C, SENP6, SERPINH1, SFPQ, SIK2, SIL1, SIRPA, SLC16A3, SLC1A5, SLC38A10, SLC39A14, SLC39A7, SLC4A7, SLC52A2, SNTB2, SNX14, SPARC, SQLE,
SREBF2, SRPRB, SS18L2, SSR1, STARD13, STAT1, STEAP3, STT3A, STX16, SUMF2, SURF4, SZT2, TAB3, TAPBP, TBC1D8B, TBL1XR1, TBX3, TCEAL3, TENM3, TGFBI, THAP2, THBS1, TIMM23, TIMM50, TM4SF1,
TMED9, TMEM128, TMEM214, TMEM223, TMEM65, TMUB2, TMX3, TNRC18, TNRC6C, TOR1A, TOR1AIP2, TOR1B, TPBG, TPCN1, TPM1, TPM2, TRAM1, TRAM2, TRERF1, TSPAN3, TTC21B, TXNDC12, TXNDC15, TXNDC5, U2AF1,
UGGT1, UGGT2, USP40, UTS2, VASN, VKORC1, VMP1, WFS1, XRCC5, ZBTB2, ZEB1

Gene set: Brain SF-539 BTO:0004214 P003358
